GOMF_NATURAL_KILLER_CELL_LECTIN_LIKE_RECEPTOR_BINDING
Homo sapiens, MSigDB 2026.2.Hs, GO molecular function

natural killer cell lectin-like receptor binding

Exact source: GO:0046703

Members (9):
MICA, HLA-E, ULBP2, ULBP3, MICB, ULBP1, RAET1E, RAET1L, RAET1G
